nucleoside transmembrane transport (GO:1901642)
Homo sapiens, miEAA, GO Annotations indirect mature

microRNAs (204):
hsa-miR-4784, hsa-miR-2467-3p, hsa-miR-548ac, hsa-miR-4801, hsa-miR-4789-5p, hsa-miR-4802-3p, hsa-miR-4731-5p, hsa-miR-4514, hsa-miR-512-3p, hsa-miR-497-3p, hsa-miR-6862-5p, hsa-miR-2682-5p, hsa-miR-1976, hsa-miR-6758-5p, hsa-miR-4773, hsa-miR-4731-3p, hsa-miR-1910-5p, hsa-miR-619-5p, hsa-miR-676-3p, hsa-miR-4270, hsa-miR-378a-5p, hsa-miR-4306, hsa-miR-372-3p, hsa-miR-4695-5p, hsa-miR-520b-3p,
hsa-miR-6808-5p, hsa-miR-208a-5p, hsa-miR-302c-3p, hsa-miR-3150b-3p, hsa-miR-6856-5p, hsa-miR-4745-5p, hsa-miR-5089-5p, hsa-miR-106b-5p, hsa-miR-3682-5p, hsa-miR-26b-5p, hsa-miR-548t-3p, hsa-miR-490-5p, hsa-miR-4739, hsa-miR-149-3p, hsa-miR-6838-5p, hsa-miR-202-5p, hsa-miR-6127, hsa-miR-4793-3p, hsa-miR-1224-3p, hsa-miR-6133, hsa-miR-93-5p, hsa-miR-520h, hsa-miR-4667-3p, hsa-miR-1249-5p, hsa-miR-302d-3p,
hsa-miR-545-3p, hsa-miR-1281, hsa-miR-767-5p, hsa-miR-106a-5p, hsa-miR-4450, hsa-miR-4644, hsa-miR-6754-5p, hsa-miR-372-5p, hsa-miR-6821-3p, hsa-miR-7845-5p, hsa-miR-6790-3p, hsa-miR-6843-3p, hsa-miR-1185-2-3p, hsa-miR-449c-5p, hsa-miR-1225-5p, hsa-miR-4722-5p, hsa-miR-6131, hsa-miR-1827, hsa-miR-421, hsa-miR-765, hsa-miR-185-5p, hsa-miR-127-3p, hsa-miR-373-5p, hsa-miR-4281, hsa-miR-15a-5p,
hsa-miR-1193, hsa-miR-4790-3p, hsa-miR-195-5p, hsa-miR-650, hsa-miR-520a-3p, hsa-miR-6849-3p, hsa-miR-29c-3p, hsa-miR-4481, hsa-miR-5197-5p, hsa-miR-520e-3p, hsa-miR-6778-3p, hsa-miR-3663-5p, hsa-miR-4703-3p, hsa-miR-302b-3p, hsa-miR-7106-5p, hsa-miR-1251-3p, hsa-miR-373-3p, hsa-miR-15b-5p, hsa-miR-4693-3p, hsa-miR-3130-3p, hsa-miR-3671, hsa-miR-29a-3p, hsa-miR-6848-3p, hsa-miR-548d-3p, hsa-miR-1-3p,
hsa-miR-503-3p, hsa-miR-450b-5p, hsa-miR-3688-3p, hsa-miR-6773-3p, hsa-miR-548aa, hsa-miR-29b-3p, hsa-miR-3065-3p, hsa-miR-6888-3p, hsa-miR-103a-3p, hsa-miR-3133, hsa-miR-7156-3p, hsa-miR-7-5p, hsa-miR-1277-5p, hsa-miR-5047, hsa-miR-520g-3p, hsa-miR-486-3p, hsa-miR-4441, hsa-miR-6506-5p, hsa-miR-520d-3p, hsa-miR-3121-5p, hsa-miR-106a-3p, hsa-miR-6129, hsa-miR-6857-5p, hsa-miR-371b-5p, hsa-miR-3166,
hsa-miR-548bb-3p, hsa-miR-4756-5p, hsa-miR-124-3p, hsa-miR-302a-3p, hsa-miR-6893-5p, hsa-miR-215-3p, hsa-miR-3612, hsa-miR-1244, hsa-miR-6516-5p, hsa-miR-302e, hsa-miR-4688, hsa-miR-4524b-3p, hsa-miR-4506, hsa-miR-34b-5p, hsa-miR-4470, hsa-miR-548h-3p, hsa-miR-6807-5p, hsa-miR-208b-5p, hsa-miR-20b-5p, hsa-miR-196a-3p, hsa-miR-5589-5p, hsa-miR-940, hsa-miR-640, hsa-miR-186-5p, hsa-miR-4253,
hsa-miR-4722-3p, hsa-miR-6747-3p, hsa-miR-4510, hsa-miR-4743-3p, hsa-miR-4485-5p, hsa-miR-4728-5p, hsa-miR-544a, hsa-miR-1185-1-3p, hsa-miR-519d-3p, hsa-miR-3714, hsa-miR-16-5p, hsa-miR-6782-3p, hsa-miR-4719, hsa-miR-1324, hsa-miR-4275, hsa-miR-4705, hsa-miR-548ap-3p, hsa-miR-371a-5p, hsa-miR-548as-3p, hsa-miR-122-3p, hsa-miR-520c-3p, hsa-miR-20a-5p, hsa-miR-6721-5p, hsa-miR-328-5p, hsa-miR-5683,
hsa-miR-433-3p, hsa-miR-432-3p, hsa-miR-4692, hsa-miR-3194-5p, hsa-miR-526b-3p, hsa-miR-616-5p, hsa-miR-3688-5p, hsa-miR-6727-3p, hsa-miR-1301-3p, hsa-miR-1245b-3p, hsa-miR-6797-5p, hsa-miR-1910-3p, hsa-miR-17-5p, hsa-miR-6785-5p, hsa-miR-1321, hsa-miR-6077, hsa-miR-424-5p, hsa-miR-548an, hsa-miR-107, hsa-miR-6883-5p, hsa-miR-4449, hsa-miR-548z, hsa-miR-497-5p, hsa-miR-6743-5p, hsa-miR-6511a-5p,
hsa-miR-4279, hsa-miR-1261, hsa-miR-4709-5p, hsa-miR-6130
